Gene list: cGMP
Species: Homo sapiens
Database: Harmonizome dataset Guide to Pharmacology Chemical Ligands of Receptors
Link: http://www.guidetopharmacology.org/GRAC/LigandDisplayForward?ligandId=2347
Set type: ligand (chemical)
Association: receptor-ligand (chemical) associations by expert curation
Measurement: association by literature curation

Genes (8):
CNGA3 PDE2A PDE3B CNGA1 AQP1 PDE3A HCN2 CNGA2
